SCC-3
Homo sapiens, Harmonizome dataset Klijn et al., Nat. Biotechnol., 2015 Cell Line Gene Expression Profiles

Set type: cell line
Association: gene-cell line associations by differential expression of gene across cell lines
Measurement: gene expression by RNA-seq

High expression (1416):
SKA1, FCRLB, ALKBH2, RGS16, DTWD1, SLC51A, POT1, SNHG28, ZNF391, NOXRED1, SMC1B, AKIP1, SLC26A4, HNRNPA3P1, METTL5, PTPN2, FHAD1, IFNGR1, MAPK14, AHSA1, KIRREL2, PCNX1, DLGAP5, NUP37, SOCS3,
TIMP1, PRKX, MFF, RNF10, SDHAF4, ENTPD7, HECA, CDK5RAP2, AGFG1, GLUL, PRKCH, BCAP29, MLH3, RNF125, TRMT5, TMED8, CHSY1, ZMYND11, MLKL, FAM216A, L2HGDH, NAMPT, LOC100134822, GPN3, THUMPD2,
LINC00999, LRIF1, C4orf36, ALPK1, MTMR7, HSD17B7, GYG1, EGR2, AZI2, GK, GRAMD1A, HSP90AB3P, C21orf91, FAM20A, LY6G5C, TTLL11, VRK1, TXNL4B, ARID4A, GTF2H3, DUSP12, RPA2, CMTM1, DHRS13, FBXO5,
DPYD, TLE3, ABCE1, IFI16, H2BC4, LINC01530, THG1L, IER5, IL4R, ACVR1B, GTPBP8, METTL9, SEMA4D, KIAA0586, PGS1, C16orf46, CKLF, MMP25, EIF1B, RNF138, NOD1, PRMT3, CKLF-CMTM1, MXD3, H2BC15,
ST20-MTHFS, SUPT3H, ERI1, IL1RAP, MTHFS, ZFP1, RLIG1, RBM17, EIF2S3, TDP1, NME7, BLTP3B, PLD1, RO60, HDIP1, KIAA0825, MC1R, PRPS2, C21orf91-OT1, POLE2, PSMC6, POLR3B, NSMCE1, TXLNG, TRMT1L,
HCG11, UCHL5, NOB1, ASIC1, PPIL4, ANAPC10, DDX23, LOC100507419, STARD13, BATF3, CCDC34, LOC100133331, CYLD, TMEM260, GMNN, PRR14, MTRR, FCER1G, ESD, INTS10, BHLHE40, NAE1, JUNB, FOXC1, LOC100132287,
H2BC17, ZNF584, EIF1B-AS1, BTRC, PDCD5, SYCE2, RUNX2, ADAMTS4, LOC100506499, ZNF175, RBKS, PRG4, ACBD6, GEMIN8, PSTK, PDE4B, NPHP1, DDX55, WDR12, BABAM2-AS1, ATG3, ZBTB46, CD14, TRERF1, ZFP90,
LOC646999, NRBF2, SH2D2A, USP10, LYAR, HPF1, PTPRG-AS1, BBS7, CFAP97, ARID5B, ZNF395, TAMM41, CCDC71L, PLGRKT, USP2-AS1, TNFSF10, CETN3, STOM, DDX59, TNFRSF1B, CLDND2, HSP90B3P, KIF14, H2BC5, TCAF2,
NAF1, MYBPC2, SSB, SNRPF, PDZD2, GAR1, ABCA17P, METTL14, NUP107, DUS4L, POLR1H, AHI1, VPS37A, HSP90AB1, LOC389906, MIR3658, TBL1X, MAGOH, ZNF280C, PRELID1, PIK3AP1, THOC6, SART3, SLC25A26, DMC1,
NOPCHAP1, CHST11, NFIL3, KATNA1, UTP4, KYAT3, ETV7, GLIS3, H2BC11, CITED2, REPS1, KARS1, SOCS1, TEAD3, ACD, LIMK2, SMPDL3A, TPR, TMEM231, GPHN, SIPA1L1, MED6, SCCPDH, CSGALNACT2, SEC31B,
LOC729737, RAB13, CMTM8, ASPM, LOC100147773, TMCO6, WDR59, LINS1, FBXO30, HSP90AB2P, CCDC102A, ZNF507, DNAJC2, ALAS1, CASP4, WBP1L, TFR2, C11orf16, MAPKAPK5, FCF1, RASAL1, H2BC12, NIP7, SLC25A37, CDC73,
HSD3B7, GSTZ1, RNASET2, SIPA1, NUDT7, CCND3, SNW1, HAT1, RPS3A, LSM14A, SBNO2, CYP27B1, C14orf119, UBA2, MIR4700, PSMB8, CENPW, CFAP20, CAAP1, BCL2A1, AEBP1, ADCY3, ARMC10, SLC18B1, IL15RA,
LINC00662, FAM185A, TANGO6, PSMA2, MAP3K4, ZSCAN30, SBNO1, THEMIS2, FKBPL, TASOR, CEP20, MIR1244-2, PPP1R3B, ARID3C, PLRG1, KIAA1586, ZNF460, SH3PXD2B, IGFLR1, CCNH, MRPL32, PRR3, MAP3K5, VGF, GSAP,
ENKUR, ACSL4, CCNJL, CHTF8, IL17RA, PDE4DIP, TCP1, ZNRF1, DYSF, ZCWPW1, ARID5A, FAM120B, FAM227B, MIR4707, BOLA2, PRDM12, EEIG2, MTFR2, NCAPG, KLLN, DAXX, APRT, C18ORF21, ACOT13, SYN1,
MAPK1IP1L, PSMB8-AS1, DNAH17, MTREX, FARSB, CTDP1, GPATCH1, ZNF23, PHF21A, PPP2R5C, HIVEP2, VIPAS39, H2AC7, TNFAIP8L2-SCNM1, PTEN, NOAZFP, PPP2R1A, LOC644762, PCID2, LOC731605, NTPCR, PPIL1, HAUS4, RNF2, TMEM147,
TAF1A, PCLAF, SCNM1, PA2G4P4, ZNF181, MIP, PTPRG, ZRSR2, MNAT1, KDSR, NMI, TNFRSF10C, CDC5L, METTL25B, LOC93622, TIMM9, CFDP1, LOC728730, RASL11A, OARD1, SNHG15, HSPA6, AGTRAP, RPS9, SF3B3,
CKS1B, CSRNP1, PWP1, KIF15, MCCD1, PPP4R2, RASA2, KSR1, LOC100506014, ADO, LIN37, THOC1, MRPL2, H2AC6, LRRC34, RPL7L1, ARHGAP17, OSTF1, HABP4, POLA1, GLMN, TIPIN, RHEBL1, RNF19B, URI1,
RPL36A, RAD9B, TCTN2, GPALPP1, VAMP4, RPS6KA3, ARAP2, ORC5, SNORD68, SNRPE, CDK1, NUCB2, PLSCR1, IFITM1, TMX1, CDT1, HAPLN3, TMEM67, DICER1, CNOT3, PPP1R27, GPI, GAS5-AS1, LOC283887, CLIC1,
GINS3, FBXL13, FRA10AC1, PFDN6, SIX1, ANP32E, PUS3, STAT5B, RNF146, MTRFR, CWC22, DENND2B, LSM6, AIG1, TOB2P1, ECHDC1, ZCCHC4, COPS2, TRAPPC2, TFAM, TRIP10, CACYBP, PDCD2L, H3C4, TMEM242,
TMEM216, RFT1, RAB27A, DUS2, ZNF322, CD274, SLC11A1, ADAM19, MICU2, GPANK1, VPS29, ABT1, PAG1, NAA25, RRM1, ZNF485, WDHD1, MIR3605, ROM1, NSUN3, EIF2S1, ADAMTSL4, ACSL1, LOC100507557, LOX,
SP140, BYSL, GAN, AKAP3, FANCB, WDR38, BLVRA, PFKFB3, FRY, RUVBL1, CIAO2B, ZNF280D, LDAH, SSH1, CGAS, PPIL3, ITGB3BP, LOC649330, ANKRD31, HNRNPCL1, COX6B1, ERO1A, ZNF30, CBFB, CFAP36,
SNRPC, SLC8B1, HS6ST1, BCLAF1, KCTD6, FAAHP1, HNRNPH3, NFE2, DCP1B, CWC27, CEP112, RNASEL, STAT5A, LOC283038, POLD1, SARNP, NDST2, UBE2D1, USP15, SLF1, DLK2, LINC01588, SLIRP-OT1, CEP89, ZNF451,
THAP2, BABAM2, SNORA50A, PDPR, ARL4A, HELB, ANXA11, NIFK-AS1, LOC100506083, PTPRB, IFT74, DEPDC4, SRF, FLJ37035, MIR1182, PRIM1, TXK, CCT8, LOC654841, RFWD3, POP4, MYO1G, SFT2D1, LOC100507670, ELP4,
RAB24, U2AF1L4, ZNF792, XRN1, KLHL10, GAS5, EBPL, KCTD15, LOC648771, PODNL1, LOC100652894, SOAT1, CSNK2B, LCP1, C6orf62, SNORD80, GCH1, AMMECR1, SGO1, MLF1, PSMB1, C9orf40, TOMM20L, PTGR2, ABCA1,
C11orf65, CCDC25, ZNG1E, ANAPC1, ZNF543, PSTPIP1, GATA2, NIBAN1, DDX50, KIF21B, MTHFD1, JAK3, NUF2, SMG7-AS1, CDC7, IST1, TMA16, FABP5, NUDT8, HSP90B1, TAP1, C2, LOC100129534, ERMARD, CMAS,
SH3GLB1, HNRNPA1, LRP11, TMEM170A, USP32, MKRN2, YBX3, CRYZL1, STAG3, CCT4, CPD, OSCAR, ATXN3, RPL6, DARS1, WDR89, PUS7, CMTM7, POLR1C, PSMG2, MCM6, H2BC6, GRK6, APOL1, NPM3,
KDM8, DPH6, HSCB, H1-4, EXOSC9, QNG1, PRSS27, RFXAP, MYO1F, BCL3, PSMB9, EXOSC8, PA2G4, ZFX, ZNF410, TTC27, MRPL18, UHRF2, IFITM2, DARS2, FIRRM, MITD1, MIDN, THOC3, LOC100130691,
EAF1, HMGN4, FAM86C2P, OSGEPL1, DHX38, C12orf60, DRC9, FAM161A, MRAS, MIR4720, ZNF749, DBF4, EXOSC6, UBE2D3, LEPR, RPL39, CXCR5, LSM2, LOC100507462, UQCC2, MIS18A, THNSL1, LRRC8C, PSMA3, ISCA2,
CMC1, MND1, DPAGT1, PKD1L3, CWF19L1, SH3KBP1, PGGT1B, AGAP2, KCNH4, PLK4, SNRPA, NAIF1, HIGD1B, SPATA9, RBM7, HS2ST1, SLC9B2, PSENEN, ALKBH1, TMEM35B, LYRM1, NUSAP1, GUF1, POLR2M, HMGB2,
SPATA13, GATM, TSLIG3B, TARS3, LOC100506469, DDX28, MT-TR, ERH, MAP2K6, CSF1R, TMEM254-AS1, EPAS1, CATSPER1, UQCC6, HSPA4L, ACVR2B, VWA5A, RNF5, F12, CENPQ, NMRK1, GPR75-ASB3, MPZL3, RPS18, MOCOS,
METAP2, NACA, ARNT, MR1, NFYB, PHF10, CMTM3, PAXIP1-DT, UTP11, MIR1244-1, SGF29, ASB3, PPTC7, MIR3940, MEIS3, NACA4P, SYAP1, LOC729162, RNF5P1, TOR1AIP1, RPL5, TMEM116, RPL17, LZTFL1, APOO,
HERC5, TERF2, MISFA, NACA2, XRRA1, ZFAND4, STAR, SRFBP1, POC1B, SENP6, MRPL39, RPL21, ANKRD28, CYBC1, LOC389765, SGMS1, SLC27A5, ARHGAP11A, GAPDH, IKZF4, MTFMT, LENG9, MPLKIP, UBR2, EIF3CL,
SMAD1, ANKH, SLC2A3, ANGEL1, GNB2, RSPH3, LIMS1, CHST5, HADHB, MSL1, PYGL, ZNF599, ZNF805, SCAF8, BTBD18, ZNF473, TERF2IP, NSMAF, ACTR6, CCNK, NDUFAF2, GSTO1, LPAR6, OSMR, IFT38,
LOC100293044, MPHOSPH9, SELPLG, METTL13, PARP11, ENTPD1-AS1, CHAMP1, ZBTB32, TRIM59, NXT2, RTRAF, CCNB1IP1, PEX1, LDHA, MTHFD1L, GLRX2, HBS1L, IFT88, BOLA1, FBXO4, LOC727896, TGS1, CENPK, TBCK, GTF2A1,
CISH, LOC643387, EIF1AX, PMPCB, MOSPD2, GNG10, WTAP, HAUS6, CFAP69, KIF20B, PROSER3, EFCAB11, PDE4D, GCSH, RGS14, VMO1, LOC341056, AFG2B, SQOR, RIDA, CCNA2, TCN2, PRDX6, KLHL3, SPATA7,
ZNF267, SUMO2, DNAJA2, MORN1, MIR4258, TAP2, MRC2, CEP43, PFDN2, KDM4C, PRH1, SNORD58B, FAM89A, MBOAT7, ABITRAM, CCDC59, LAT, USP27X, STAT3, PDGFA, LSMEM2, PIGA, BTF3, N4BP1, MRPL22,
PSMD7, ST20, CABIN1, CHCHD4, H2AC15, PTPN3, NAGS, MATN1, ZNF19, TXNDC12, H3C2, PDCD7, SSRP1, TADA3, NPL, MAD2L2, EEFSEC, PSMA6, GALNT3, RBM8A, EFCAB10, PTPN13, SHQ1, RSL24D1, HHIPL2,
DNTTIP2, NAA30, RAB28, TRIT1, TEC, STON2, TTC39B, ARHGAP30, LOC732360, ORC2, BLOC1S6, SLC2A9, CHRD, EEF1AKMT1, TLR1, H1-2, SNRPD1, BUB1B, DEPDC1B, NCR3LG1, TSEN15, CDC14B, SMIM45, TRIAP1, ATF1,
ZMYND12, UROD, ACAP1, SCAMP1-AS1, AURKC, DNAH10, TDP2, BMP8B, TDG, RPS7, UNG, GPR68, ULBP1, CFAP73, FRMD4B, IMPDH2, CTRL, SGO2, RPL13A, CINP, LRRC61, CNIH1, SLC25A28, INTU, EXOSC7,
HDAC9, WWOX, INTS13, RPL9, MAPKAPK5-AS1, BUD31, LPCAT3, EMILIN2, AIMP1, CBY3, ACVR2B-AS1, MIR4263, ZNF438, RBMS1, PRIM2, RAP1B, GNAL, RSL1D1, PRXL2C, RAB9A, RBM48, ARPC3, LOC100506674, CYP1B1, NFATC3,
ALDH8A1, SLC12A8, RIN3, PSMB3, SPDYE3, LTV1, OSBPL1A, MOB3A, SMG1P2, ST3GAL2, SMTN, TTC4, FUZ, WDR75, SLC43A3, PRDM1, MROH7-TTC4, RPL7A, LOC285819, KLRG1, SUMO1, ASNSD1, ENKD1, CCP110, RNF8,
AEBP2, CHORDC1, ANP32B, TRMT61B, FAM151B, PRKCE, UAP1, LOC100507412, VDR, DYRK4, LAGE3P1, PPP1CC, BUB3, CLTRN, SIAE, TIPRL, RPS10, UCK2, COA1, TTC32, CCDC73, WASHC3, ISOC2, ATIC, ULBP2,
RTN4RL2, SYCE1L, CDK7, RSRC2, MAD2L1, HDAC4, STING1, RNU7-1, CDADC1, TAF3, PRPF39, PRR19, CFLAR-AS1, PROS1, PARP9, TRIM9, LOC100127974, SEH1L, NUDT21, C12orf76, SHPRH, TIFA, ERRFI1, MRPL9, MBTPS2,
TXNDC16, SP110, FBXO24, THAP11, CEP128, RPL24, CEP120, BMP1, MRPS14, RBM42, SIGLEC10, DISC1, TGDS, PEX19, SNRPG, ZNF302, CENPS-CORT, MAN1B1-DT, DDX19B, SKA3, AP1G1, NEIL3, CTSL, CCNB2, HNRNPR,
CUEDC2, SAP30, IRF2, ZRANB3, CBLL1, MAP3K20-AS1, RMND1, FMNL1, CARS1, C6orf52, ACTR10, MRPL42, CDIPTOSP, MTHFD2, DDX52, NIFK, MT-TW, NRN1L, PRR4, CPSF2, SSBP1, IFT81, BET1, PPIE, CTSB,
DTL, FLJ42351, TVP23A, HPRT1, RPS10-NUDT3, RBBP7, LRRC70, TAF8, ACP6, ME2, HOMER1, PPA1, WDR36, CA5BP1, PCGF1, VSIG10L, FIGNL1, CNOT8, MMAB, CTH, MSL3, NUTF2, LCORL, RPL28, SNRPA1,
RBM12B, DNAJC18, NEURL1, PLAGL1, RCN3, SPATA2, ECT2L, HRH1, HUWE1, CEMIP, DEPP1, GPSM3, TACR2, PDCD2, FTCDNL1, FDXACB1, HAUS5, ADAT2, PTPN7, RBM43, PITRM1-AS1, SAAL1, MRPS10, COL16A1, YBX3P1,
VTA1, DCLRE1A, ZCCHC10, CZIB, MIR943, CCDC28A, NPM1, HEATR3, DIP2C, STK17A, MIR3655, MIX23, COA8, HSP90AA4P, SNHG32, ZC3H6, RFC5, PHF3, MPHOSPH6, APOM, KLHL13, GINS2, HNRNPA1P10, TIAL1, KLHL8,
DDX10, CCDC32, PIGY, MRPS31, SENP8, CASP8, RPS12, CENPP, BRD7, RBM38, FLJ13224, DCP2, ZNF619, METTL18, RPL17-C18orf32, MAP3K15, YIPF1, HUS1, E2F8, TRMT13, RPL12, PUS10, NEK6, RUSC1-AS1, DNAJC25-GNG10,
COX15, CMSS1, RALGDS, PHYKPL, RRM2, MON1B, NUP210L, LINC00957, KICS2, PER2, RIF1, FYCO1, MCMBP, RPL10A, XRCC6, SUGT1, SLC22A4, FCHSD2, N4BP2L1, SPRED1, PNMA2, KMT5A, TTC41P, RNF149, ARHGEF6,
KLHDC1, TCTN1, DDX19A, REM2, SLC38A5, WDR3, FZD1, PPP2R5E, USP1, MRFAP1, PUM3, ZNF25, PPID, HMMR, DOK3, DTX3L, SNX27, CORT, ZNF281, SPAG17, VCAN, BRCA2, ATF6, RPS6, PHC2,
KIF27, BCL6, CAPZA1, RILPL2, DYNC1LI1, OFD1, SRPK1, RPS2, SLC25A6, SAXO6, RBM15, CSNK2A2, MRTO4, DIMT1, PIBF1, LOC374443, N4BP2, TCERG1, RFESD, HEATR1, SCP2, BCLAF3, VPS9D1-AS1, MRE11, TCTN3,
DYNC2LI1, SH3BP5, FRG1, CDKL3, ACTR3C, LOC100506746, CCDC66, RPP25L, MATR3, WDR54, INAFM1, RIOK2, MMP14, PPWD1, DLST, RFC3, COLQ, MAN2A1, TM4SF19, HPDL, OSTC, GABPB1, ITGAX, FERMT2, CTBS,
COP1, DDX21, MRAP, SLC25A53, RAD51B, ZNF766, HDHD2, MISO1, MPI, NOL3, BLOC1S4, EPRS1, TCF7L2, CDH24, AAK1, KIF28P, RPS27, NUFIP1, ZNF37A, SLF2, SPTY2D1, DRC4, MCM3, ZBTB2, KHDC1,
RPS4X, TM4SF19-DYNLT2B, GET1, MORF4L2-AS1, RPS27A, GATC, NGDN, PRCC, CEBPG, IMMP2L, NDUFC2, FTO, LOC100291105, UNC119B, BRIX1, NAP1L1, YTHDC2, CIMAP1B, GPR3, ASB14, RPL13, GEMIN2, PSMA1, CBX3P2, DGUOK,
RPS5, SLC39A4, CENPS, CENPBD2P, C19orf38, EIF3M, CHTOP, ENO1, SCG5, TBCA, RINT1, H4C8, ACYP1, PCK2, RPSA, MRPS27, MTO1, LARP7, ZSCAN12, SCYL3, AQR, NUDT2, BMP2K, NDUFB4, PLIN5,
KLF10, HNRNPDL, CUL2, APOC1, GNE, ADNP2, TMEM208, ST20-AS1, FBL, ZNF200, KRABD5, ZC2HC1C, DNAAF1, DPY19L2P2, RHBDD1, HAX1

Low expression (206):
DPY19L1P1 ZNF107 AVL9 GPX4 KLHL42 LSS PDXK PYGB PCYT2 ZNF776 PTGES2 ABHD12 KPNA1 ALAD GOLGA3 ZNF138 ZNF586 ZDHHC21 ULK1 PIP5K1C ZNF765 ZFP14 PLEKHM1P1 ZNF761 SWAP70
PRDX5 KIAA0513 GPRASP2 ARHGEF18 ZNF417 LOC439994 TANGO2 FAM219A CCDC121 RAB26 GNAS GPS2 ALOX12 ARMCX5-GPRASP2 TPM3P9 ZNF527 LOC100506207 TAX1BP1 ANKFY1 RAB41 ZNF652 ZZEF1 ARHGAP12 PAOX ZNF559-ZNF177
SNN RNPEPL1 ZNF813 CLCC1 LOC100506713 GP1BA KCTD7 ZNF221 LDLRAD2 TPMT MIEF2 EEIG1 ZNF551 TESK1 JAZF1 CAMK2G SURF1 PLEKHM1 NHERF2 ABCA11P MAPK7 TMX4 USP6NL DNAJB2 FBXW4P1
ZNF600 ZNF222 PFKFB2 ZNF709 TTLL13 ZNF416 IDE TOM1L2 MIGA2 USP46-DT MIR4315-2 THAP8 MALINC1 ZNF845 ZNF567 ZNF155 MIR4691 PPP1R37 PLEKHA8 TRPC4AP NAGK ATG16L1 LOC100652972 ZNF771 CLOCK
KANSL1-AS1 MAP3K14-AS1 DAGLB MPL ZNF605 NAA40 SLC25A25 NPLOC4 SNX19 GOSR2 LRRC45 ZNF850 SPATA25 PACSIN2 GUSBP1 PPP2R5B TCTA POLR2L MAP4K2 ACADVL SPATA32 KLF3-AS1 C6orf163 ZNF525 PLEKHA1
BCL7A MIR324 P2RX5-TAX1BP3 CC2D1B EOLA2-DT TLE1 PKN2 LOC100131373 TSPYL1 C1orf122 MAMSTR KIF13A EXOC1 BCKDHB ZNF559 PCSK7 FXR2 SYDE2 C1S MYPOP ZNF350 SQSTM1 PDLIM1 MGA TCEAL4
CLMB PINK1 ENTPD6 ZNF211 LOC100133039 LOC401320 STIMATE-MUSTN1 ARL8A NAPA MAGED1 SLC38A12 YKT6 ABCB8 FAM120A2P GPRASP3 PSAP MRPS26 SSX2IP MINK1 ZNF708 UXS1 ZNF808 ROGDI CLCN7 AK1
MKRN2OS LINC01278 CBR3 MAVS PRADC1 ARFGAP1 ZNF774 UBE2E2 SLC25A11 MAP3K14 TNK2 LOC100130547 RABEP2 ROCK2 TSPAN13 CDIN1 ARHGAP44 FGD4 RAB22A ADGRA3 FRMD3 ATG2A CCDC186 RBSN TBC1D10C
SH3BGRL2 GAS6 LMCD1 PRPSAP1 LOC100134368 MPV17L2
